ARL8B
Homo sapiens, Enrichr library BioPlex 2017

Set type: proteins that physically interact with the named protein or belong to its complex
Resource: http://bioplex.hms.harvard.edu/

Genes (19):
- RAET1E (retinoic acid early transcript 1E)
- CPLX3 (complexin 3)
- ALPI (alkaline phosphatase, intestinal)
- PCDHGB1 (protocadherin gamma subfamily B, 1)
- SDF4 (stromal cell derived factor 4)
- SRPRB (SRP receptor subunit beta)
- PMEL (premelanosome protein)
- OAZ3 (ornithine decarboxylase antizyme 3)
- RAB29 (RAB29, member RAS oncogene family)
- VPS4A (vacuolar protein sorting 4 homolog A)
- DGUOK (deoxyguanosine kinase)
- LAMP3 (lysosome associated membrane protein 3)
- GRPR (gastrin releasing peptide receptor)
- DNAAF2 (dynein axonemal assembly factor 2)
- SGO2 (shugoshin 2)
- MAS1 (MAS1 proto-oncogene, G protein-coupled receptor)
- IL17RC (interleukin 17 receptor C)
- TBC1D22B (TBC1 domain family member 22B)
- MINDY2 (MINDY lysine 48 deubiquitinase 2)
